HNRNPH2
Homo sapiens, miEAA, NPInter mature

microRNAs (34):
hsa-miR-516b-3p, hsa-miR-942-5p, hsa-miR-188-3p, hsa-miR-1260a, hsa-miR-4272, hsa-miR-302b-3p, hsa-miR-520a-3p, hsa-miR-429, hsa-miR-520d-3p, hsa-miR-302e, hsa-miR-1243, hsa-miR-200c-3p, hsa-miR-373-3p, hsa-miR-302a-3p, hsa-miR-520f-3p, hsa-miR-3198, hsa-miR-520e-3p, hsa-miR-1260b, hsa-miR-664a-3p, hsa-miR-372-3p, hsa-miR-4255, hsa-miR-302d-3p, hsa-miR-2116-3p, hsa-miR-4309, hsa-miR-532-3p,
hsa-miR-200b-3p, hsa-miR-487a-3p, hsa-miR-154-3p, hsa-miR-520c-3p, hsa-miR-520b-3p, hsa-miR-512-3p, hsa-miR-324-3p, hsa-miR-302c-3p, hsa-miR-1470
